# Lipocalin

Organism: Homo sapiens
Source: Harmonizome dataset InterPro Predicted Protein Domain Annotations
Set type: protein domain
Association: protein-protein domain associations by sequence similarity to domain signatures
Measurement: association by computational motif search

Genes (8):
LCN2, AMBP, PAEP, PTGDS, APOD, LCN15, C8G, RBP4

Link: https://www.ebi.ac.uk/interpro/entry/IPR002345
